Organism: Homo sapiens
Source: Harmonizome dataset HMDB Metabolites of Enzymes
Set type: metabolite
Association: protein-metabolite associations by manual literature curation
Measurement: association by literature curation

Genes (42):
PLTP PLA2G2F PLSCR2 ATP10B PLSCR3 PEBP1 PLA2G2E PLA2G4A CEPT1 PLA2G10 ATP11C ABHD4 PEMT PLD3 PLSCR1 PLA2G5 ATP11B ATP9A ATP8A1 ATP10D PLSCR4 PLSCR5 ATP8A2 NAPEPLD ATP8B3
PLA2G2D ATP10A PLA2G3 PLA2G4B PLA2G6 ATP8B4 PLA2G12B PLD2 PEBP4 PISD ATP11A SELENOI PLD1 ATP8B1 PLD4 ATP8B2 PLA2G1B

Gene set: PE(20:3(8Z,11Z,14Z)/20:4(8Z,11Z,14Z,17Z))
Link: http://www.hmdb.ca/metabolites/HMDB09367
